hearing loss, autosomal recessive 109
Homo sapiens, GenCC gene-disease validity submissions

Identifier: MONDO:0033202

Genes (1):
- ESRP1 (epithelial splicing regulatory protein 1): limited (unknown, Labcorp Genetics (formerly Invitae)) PMID:29107558; moderate (autosomal recessive, PanelApp Australia) PMID:29107558
